# ACSF2

Organism: Homo sapiens
Source: miEAA, miRTarBase mature

microRNAs (11):
hsa-miR-1224-5p, hsa-miR-1304-5p, hsa-miR-26b-5p, hsa-miR-335-5p, hsa-miR-3915, hsa-miR-4433a-3p, hsa-miR-4689, hsa-miR-4751, hsa-miR-4768-3p, hsa-miR-5004-5p, hsa-miR-6858-5p
